Organism: Homo sapiens
Source: Harmonizome dataset CORUM Protein Complexes
Set type: protein complex
Association: protein-protein complex associations from curated complexes
Measurement: association by literature curation

Genes (10):
DPY30, WDR5, PAXIP1, NCOA6, KMT2C, RBBP5, ASH2L, PAGR1, KMT2B, KDM6A

Gene list: PTIP-HMT complex
Link: http://mips.helmholtz-muenchen.de/genre/proj/corum/complexdetails.html?id=5195
